# miR-976-3p

Organism: Drosophila melanogaster
Source: TargetScan Fly 7.2
Method: predicted from conserved seed matches in 3' UTRs; 8mer sites are usually the strongest, then 7mer-m8 and 7mer-A1

Predicted targets whose best site is 7mer-a1 (92):
alien, aqz, axo, Blimp-1, c(2)M, Camta, CanA-14F, CCKLR-17D1, CG10011, CG10353, CG11779, CG12605, CG12609, CG12851, CG15465, CG15760, CG17287, CG2258, CG2938, CG30015, CG31635, CG32237, CG32647, CG32651, CG34377,
CG42660, CG42661, CG42841, CG46335, CG8176, CG8765, CG9135, CkIalpha, Cog1, Cog4, Cyp6a16, dap, dar1, Edc3, eIF2alpha, Fas1, fest, fkh, fne, Galphaq, hdly, Hers, Hsp83, HSPBAP1, hth,
Hyccin, Hydr1, kairos, Klp98A, Kyat, lig, lncRNA:CR46499, Mkp3, mts, mura, nAChRalpha3, nej, Nep3, nonA-l, oc, Octalpha2R, osk, otp, p38b, para, Pdi, Pfrx, pigs, PIP5K59B, Plc21C,
pros, Pvf3, qkr58E-1, regucalcin, RhoGAP100F, RhoGAP93B, SdhA, sff, Taf4, tay, Trim9, tup, twz, unc-13-4A, vib, wech, zfh1

Predicted targets whose best site is 7mer-m8 (36):
caup, Cdc42, CG14442, CG14718, CG15537, CG18480, CG1958, CG32512, CG4004, CG42238, CG4610, CG46307, CG5937, CG7564, Cyp12d1-p, dnk, Glut4EF, Grl40a, Klp10A, Liprin-alpha, Mipp1, Mlf, msl-1, nonA, PIG-Z,
pum, Reph, Rgk2, RunxA, sm, snRNP-U1-70K, Strip, Ts, Tyler, VGlut, Vha13

Predicted targets whose best site is 8mer (52):
mirr, CG13631, CG8578, unc-104, CG1888, spri, puc, CG9919, CG9416, CG34325, CG3713, Shaw, Rab3, CG4577, CG11634, CG4882, CG14207, CG15747, alphaSnap, futsch, ca, Akap200, CG9018, Grip91, rogdi,
Dscam2, dysc, Hmx, cu, fred, eIF5, dtn, CG15144, CG4218, CG13295, AOX1, nSyb, Eip93F, PNKP, pins, jigr1, MsR1, OtopLa, CG12239, Rox8, CG32982, CG43187, Uev1A, stau, CG4596,
NKAIN, Socs16D
